Set: TG(18:2(9Z,12Z)/16:0/18:3(9Z,12Z,15Z))[iso6]
Species: Homo sapiens
Database: Harmonizome dataset HMDB Metabolites of Enzymes
Link: http://www.hmdb.ca/metabolites/HMDB10473
Set type: metabolite
Association: protein-metabolite associations by manual literature curation
Measurement: association by literature curation

Genes (26):
CES1, DGAT1, LIPF, LPL, PLB1, PNPLA2, MTTP, P4HB, LIPE, PNPLA4, PNLIPRP2, LIPC, DGAT2, GPAT3, LIPG, APOC2, MOGAT3, PNLIPRP3, CEL, PNLIP, PLIN4, PNPLA3, MGLL, MOGAT1, MOGAT2,
PNLIPRP1
